Lampetra fluviatilis: curated Gene Ontology annotations
Source: UniProt-GOA
Evidence codes: EXP inferred from experiment; IDA direct assay; ISS sequence or structural similarity

synaptic vesicle endocytosis (biological process, GO:0048488)
- F6M3L0 (EH-domain containing protein): involved in, IDA PMID:21957258; involved in, EXP PMID:21957258
- B2MVI1 (ENTH domain-containing protein): involved in, IDA PMID:18430801; involved in, EXP PMID:18430801

extrinsic component of presynaptic endocytic zone membrane (cellular component, GO:0098894)
- Q6IT90 (Myc box-dependent-interacting protein 1): is active in, IDA (part of spinal cord) PMID:11879655
- B2MVI1: is active in, IDA PMID:18430801

mitochondrial inner membrane (cellular component, GO:0005743)
- mt-cyb (Cytochrome b): located in, ISS

presynapse (cellular component, GO:0098793)
- F6M3L0: is active in, IDA PMID:21957258
